Oncogene Induced Senescence R-HSA-2559585
Homo sapiens, Enrichr library Reactome 2022

Set type: genes taking part in a curated pathway
Resource: https://reactome.org/download-data

Genes (33):
AGO1, AGO3, AGO4, CDK4, CDK6, CDKN2A, CDKN2B, CDKN2C, CDKN2D, DAND5, E2F1, E2F2, E2F3, ETF1, ETS1, ETS2, ID1, MAPK1, MAPK3, MDM2, MDM4, MOV10, RB1, RPS27A, TFDP1,
TFDP2, TNRC6A, TNRC6B, TNRC6C, TP53, UBA52, UBB, UBC
